photoreceptor outer segment
Bos taurus, Gene Ontology annotations

The outer segment of a vertebrate photoreceptor that contains a stack of membrane discs embedded with photoreceptor proteins.

Identifier: GO:0001750
Parent terms: is a cellular anatomical structure; part of photoreceptor cell cilium
Child terms with annotated genes: photoreceptor outer segment membrane (18); photoreceptor disc membrane (17); cone photoreceptor outer segment (5); rod photoreceptor outer segment (6)
Aspect: cellular component
Evidence codes: IBA biological aspect of ancestor; IDA direct assay; IEA electronic annotation; IMP mutant phenotype; ISS sequence or structural similarity

Genes annotated directly (15):
- PRPH2 (peripherin 2): located in, IMP PMID:28325841; IEA
- GRK7 (G protein-coupled receptor kinase 7): is active in, IEA
- GNA11 (G protein subunit alpha 11): located in, ISS (part of retina)
- CNGA1 (cyclic nucleotide gated channel subunit alpha 1): located in, ISS
- GNAT1 (G protein subunit alpha transducin 1): located in, IEA | is active in, IBA
- RDH14 (retinol dehydrogenase 14): located in, IDA PMID:12226107
- GRK1 (G protein-coupled receptor kinase 1): is active in, IEA | located in, IEA
- RP1 (RP1 axonemal microtubule associated): located in, IEA; ISS
- GNAT2 (G protein subunit alpha transducin 2): is active in, IBA | located in, IDA PMID:3529395; IEA
- CNGB1 (cyclic nucleotide gated channel subunit beta 1): located in, IEA | is active in, IBA
- GNAT3 (G protein subunit alpha transducin 3): is active in, IBA
- ABCA4 (ATP binding cassette subfamily A member 4): located in, IDA PMID:9202155; IEA
- PDE6G (phosphodiesterase 6G): located in, IDA PMID:33007200; IEA
- OPN1SW (opsin 1, short wave sensitive): is active in, IBA | located in, ISS; IEA
- SAG (S-antigen visual arrestin): is active in, IBA | located in, IDA PMID:7515057; ISS; IEA

Genes annotated directly: located in, IEA (35):
CEP250, CRB1, MYO7A, RGS9BP, CFAP410, MAP1A, RD3, IFT20, ARR3, STX3, IFT140, HNF1A, IMPG1, GUCY2D, WDR19, KIFAP3, MYO3B, PEX6, PRCD, OCRL, MYRIP, LYAR, MAGI2, CDC50A, CIB2,
CNGB3, PCDH15, GNB1, GUCA1A, RCVRN, GUCA1B, VCAN, BBS4, MAP1B, CERKL

Genes annotated directly: is active in, IBA | located in, IEA (4):
- OPN1LW (opsin 1, long wave sensitive)
- PCARE (photoreceptor cilium actin regulator)
- PDC (phosducin)
- RHO (rhodopsin)

Further genes annotated to more specific terms (18):
- ANK3 (ankyrin 3)
- ATP1A4 (ATPase Na+/K+ transporting subunit alpha 4)
- ATP8A2 (ATPase, aminophospholipid transporter, class I, type 8A, member 2)
- CDHR1 (cadherin related family member 1)
- CNGA3 (cyclic nucleotide gated channel subunit alpha 3)
- GNGT1 (G protein subunit gamma transducin 1)
- GUCY2F (guanylate cyclase 2F, retinal)
- LOC518612 (protocadherin beta-8)
- PDE6A (phosphodiesterase 6A)
- PDE6B (phosphodiesterase 6B)
- PDE6C (phosphodiesterase 6C)
- PDE6D (phosphodiesterase 6D)
- PDE6H (phosphodiesterase 6H)
- PRKCA (protein kinase C alpha)
- PROM1 (prominin 1)
- RDH8 (retinol dehydrogenase 8)
- RGS9 (regulator of G protein signaling 9)
- SLC24A4 (solute carrier family 24 member 4)
